# WTAP (WT1 associated protein)

Organism: Homo sapiens
Source: ChIP-Atlas target genes
Method: ChIP-seq peaks within 1 kb of the transcription start site, averaged over public experiments; at most 1,000 genes are listed

Genes ranked by mean peak score (273):
BOD1, UNK, UCKL1, FLOT1, SCRIB, PHF12, PPP1R12B, GSPT1, BANP, FEM1A, NUDCD1, FBXL19, DDX23, CHMP4B, SCNM1, LYSMD1, FBXW11, CLPB, PSMD6, PRCC, JUNB, CRTC2, C1orf159, CAPN15, H3C15,
H3C14, CDK8, MRPL24, CTDP1, PANK4, CALCOCO1, ST3GAL2, VTI1B, VPS50, HEPACAM2, ZNF140, IFRD2, SLC35B4, CCDC90B, ZFYVE1, GTF2H4, MRPL53, PHF23, ZNF225, AP2S1, BRD2, AHCYL2, H2BC18, HIKESHI, H1-3,
TCEA2, ZNF133, H1-2, MAF1, H3C13, NCOA3, GSK3A, PEMT, TMTC3, CEP290, CALR3, C19orf44, KBTBD6, WBP4, VIPAS39, ELF1, AHSA1, ABCF2, SLC4A2, CDK5, H4C15, H4C14, NCLN, H1-5, BTRC,
ARHGEF1, RALBP1, TUBD1, RPS6KB1, ZNF444, H2BC21, H2AC21, H2AC20, KMT2B, KBTBD7, INTS9, HMBOX1, PNKD, AAMP, TMEM179B, COA8, BAG5, TMEM127, DSTYK, CIAO1, TMEM115, PABPC1, DVL2, MAX, VPS9D1,
ZNF420, RBM4B, CLEC16A, VGF, TMEM43, CHCHD4, RHOB, H2AX, NTAN1, PPRC1, FAM227B, DTWD1, VCPIP1, C8orf44-SGK3, NAT14, SNX17, EIF2B4, ZSCAN22, GABPB1, NPRL2, CYB561D2, SPHK2, RPL18, ZNHIT2, SLX1B,
SLX1A, SERP1, EIF2A, BOLA2B, BOLA2, MED15, RIC8B, NFXL1, TFPT, PRPF31, UBQLN4, PHB1, LAMTOR2, MAPKAPK5, ING3, DDX49, COPE, SIRT2, NFKBIB, H3C2, PEX26, FIS1, PAPOLA, TSSC4, PEX39,
UQCC4, SCAF1, RAB1A, MICOS13, INVS, HSD11B1L, ERP44, OSCAR, NDUFA3, ZNF337, SMPD3, IFRD1, RTEL1, CCDC71L, RNASEH2C, SMARCAL1, CCP110, PHF13, PAFAH2, NMT1, DCAKD, NOP14, GRK4, ING4, TIMM21,
SNX16, FBXO15, AURKAIP1, TSC2, SUGP1, NTHL1, MAU2, UBR2, SETD1A, RPIA, DYNC1I2, WDPCP, MDH1, ELOC, H2BC5, H1-4, EXOSC6, ABCB8, TTC33, MYL12B, GATB, VAPA, GPANK1, CSNK2B, ZNF383,
COX7C, CTU1, BICD2, ZNF112, ASXL1, WAPL, PRKCI, LMAN2, AP4E1, ZNF302, ZNF56P, SYMPK, FOXA3, VPS28, TOR1AIP1, RPGRIP1L, PRORP, PPP2R3C, FTO, TSNAXIP1, RANBP10, GANAB, ZBTB45, MTRF1, ENOX2,
SUCLG1, TPGS1, ZNF829, ZNF568, NELFA, UFD1, CDC45, ZNF32, RANGAP1, CCDC174, CBLL1, ZC3H10, STK25, SRRM2, PRMT6, PCIF1, CRK, ZSWIM9, ZNF181, LIG1, NUTF2, CENPT, THOC6, HCFC1R1, HSP90B1,
ARFGEF2, PPIL2, CCDC124, CNPY2, ZMAT5, UQCR10, BCAS2, SH2D6, SNAPC5, AKT1S1, FAM174C, SLC33A2, TRIM37, MBD1, HK2, ZNF446, MAMSTR, BRIP1, ATG4C, ARPP19, IMP4, VMA22, CDK2
